Organism: Homo sapiens
Source: Enrichr library DisGeNET
Set type: genes associated with a disease
Resource: https://www.disgenet.org

Genes (63):
- ABCB1 (ATP binding cassette subfamily B member 1)
- ABCF2 (ATP binding cassette subfamily F member 2)
- ACAT1 (acetyl-CoA acetyltransferase 1)
- AKT1 (AKT serine/threonine kinase 1)
- AKT2 (AKT serine/threonine kinase 2)
- AKT3 (AKT serine/threonine kinase 3)
- AURKA (aurora kinase A)
- BAP1 (BRCA1 associated deubiquitinase 1)
- BARD1 (BRCA1 associated RING domain 1)
- BIRC5 (baculoviral IAP repeat containing 5)
- BRAF (B-Raf proto-oncogene, serine/threonine kinase)
- BRCA1 (BRCA1 DNA repair associated)
- BRCA2 (BRCA2 DNA repair associated)
- CCND1 (cyclin D1)
- CDKN1B (cyclin dependent kinase inhibitor 1B)
- CDKN2A (cyclin dependent kinase inhibitor 2A)
- CLDN3 (claudin 3)
- CSF3 (colony stimulating factor 3)
- CTCFL (CCCTC-binding factor like)
- CTSL (cathepsin L)
- EGFR (epidermal growth factor receptor)
- EGLN1 (egl-9 family hypoxia inducible factor 1)
- EPHA2 (EPH receptor A2)
- ERBB2 (erb-b2 receptor tyrosine kinase 2)
- ESR1 (estrogen receptor 1)
- FOLR1 (folate receptor alpha)
- HMGA1 (high mobility group AT-hook 1)
- HOXB9 (homeobox B9)
- HSPA8 (heat shock protein family A (Hsp70) member 8)
- INHBA (inhibin subunit beta A)
- KCNC4 (potassium voltage-gated channel subfamily C member 4)
- KCNH2 (potassium voltage-gated channel subfamily H member 2)
- KRAS (KRas proto-oncogene, GTPase)
- MDH2 (malate dehydrogenase 2)
- MLH1 (mutL homolog 1)
- MRC1 (mannose receptor C-type 1)
- MSH2 (mutS homolog 2)
- NES (nestin)
- NRAS (NRAS proto-oncogene, GTPase)
- PDGFRA (platelet derived growth factor receptor alpha)
- PGR (progesterone receptor)
- PIK3CA (phosphatidylinositol-4,5-bisphosphate 3-kinase catalytic subunit alpha)
- PIK3CB (phosphatidylinositol-4,5-bisphosphate 3-kinase catalytic subunit beta)
- PIK3CD (phosphatidylinositol-4,5-bisphosphate 3-kinase catalytic subunit delta)
- PIK3CG (phosphatidylinositol-4,5-bisphosphate 3-kinase catalytic subunit gamma)
- PPP2R1A (protein phosphatase 2 scaffold subunit Aalpha)
- PROM1 (prominin 1)
- PTEN (phosphatase and tensin homolog)
- PTGS2 (prostaglandin-endoperoxide synthase 2)
- PTK2 (protein tyrosine kinase 2)
- RCN1 (reticulocalbin 1)
- RHOU (ras homolog family member U)
- RIMS2 (regulating synaptic membrane exocytosis 2)
- SERPINB4 (serpin family B member 4)
- SKP2 (S-phase kinase associated protein 2)
- SLC39A6 (solute carrier family 39 member 6)
- SMAD3 (SMAD family member 3)
- STK11 (serine/threonine kinase 11)
- TES (testin LIM domain protein)
- VCL (vinculin)
- VEGFC (vascular endothelial growth factor C)
- XRCC3 (X-ray repair cross complementing 3)
- ZEB1 (zinc finger E-box binding homeobox 1)

Set: Uterine Cancer
